Set: PMC6568240-Table 2.XLSX-ROS GENES-OFFICIAL GENE SYMBOL ROS1
Species: Homo sapiens
Database: Enrichr library Rummagene kinases
Study: PMC6568240
Set type: gene sets mined from supplementary tables of open-access papers
Resource: https://rummagene.com/

Genes (377):
DLD, GGTLC3, FADS1, CYP7A1, GGT3P, ACAA1, ALKBH4, ALKBH7, CYP3A5, ACSM1, DHRS7B, DECR2, EPM2A, ALDH18A1, ALDH2, CYP11B2, GSTP1, EGLN3, CYB5R2, ALKBH8, ALOXE3, ENOX1, CYP21A1P, CYB561A3, CYP11A1,
TXNDC2, COA6, GLYAT, AKR1A1, CBR3, ENO2, CYBRD1, DDO, CTBP2, BCKDHB, GPX4, ACO1, ALKBH3, GGTLC1, COQ6, HSPA1A, GGTLC2, DNAJC8, DUS1L, CYP21A2, PAOX, CYBA, ALDOA, CNDP2, DEGS1,
CPOX, AIFM3, CYB561D1, ADH1A, MTR, CYB5R1, BBOX1, DHRS9, ENO1, CYP2C9, ASPHD1, MAT2B, COX6B1, DUS2, CALM1, CPT1A, DHRS4L1, CYP3A43, DUOX1, DHODH, ACAD11, ALOX5, GSTZ1, CSDE1, DNAJA3,
PAPSS1, COX7A2L, CYP1A2, DHRS1, MPO, EHHADH, BLVRA, ALDOB, CYP2E1, ADIPOR2, DBH, CALM3, CYP27A1, CYP2C18, CRYL1, ACADL, ALDH1L1, GCLC, AOC3, CYP27B1, ALDH1A1, AOC2, CYP4F11, CCT8, CYP1A1,
MAT1A, ALDH7A1, DHRS4L2, ALDH1A2, CYP4F12, ALOX12, CCS, COX6C, ABCD2, DHRS4, DIO3, AKR1C4, CYP8B1, NCF1C, APEX1, FMO2, ECHS1, ERO1A, FA2H, CYP26B1, GGT2P, CYP46A1, ADH1B, GSTO2, DPYD,
GCLM, ALOX15, ACADS, DHDH, APOA1, MGST3, ASPHD2, CYP51A1, CAT, ALDH3B1, CYP4X1, NOX4, DLST, DOHH, CYP2S1, CREG2, AKR1B15, AKR7A3, DIO2, SOD2, BDH2, FTH1, CHDH, ADH5, AASS,
ASPH, ETFDH, DHCR24, ALKBH2, CDO1, AKR1B1, ACADM, ACSS2, ADRB3, DHRS7, AKR1B10, APOA2, ACAD10, ALOX12B, ALDH8A1, CYP2J2, ETFB, NNMT, ALDH3B2, AKR1D1, FMO1, DBNL, CHCHD4, ETHE1, ADIPOR1,
DNAJC5, CYP2A7, CYP17A1, DHTKD1, FADS3, ALDH4A1, AKR1C3, AKR7L, DHRS13, EPX, AKR7A2, AHCY, DIO1, ALDH6A1, NOX3, CYB561, RIOX1, NOXA1, MGST2, COQ9, ADIPOQ, CPT1C, CROT, CYP4F2, CRYM,
APOA4, CREG1, GSTM4, ADI1, BAX, BLVRB, BMP2, FADS6, CHCHD5, GSTA1, ADH7, COX19, FADS2, NCF1, CBR4, NOXO1, SOD1, PRDX3, DNAJB9, MGST1, CPS1, CYP2F1, D2HGDH, CFAP61, ALDOC,
CH25H, GSTA5, CYP19A1, ACADSB, ALDH16A1, GSTA3, DCXR, CYP2R1, CYP26A1, ALDH3A2, CRAT, CRYZL1, ACOX3, DECR1, PAPSS2, CYP4V2, AMACR, CYP2A6, AKR1C1, CYBB, CYP2D6, CYP4F3, GSTM5, ERO1B, DCT,
GSTO1, ECH1, DMGDH, CBR1, COMT, CYC1, CYB561D2, BCO1, CYP2F2P, DHFR2, DHRS2, ALDH1A3, SELENOS, CYP2D7, OPLAH, BLOC1S1, COX15, NOX1, CYP26C1, ALKBH5, CBS, CYP1B1, ACSS1, ACAD8, ACAD9,
CYP24A1, COX6A1, AGL, CCT7, TXNRD1, ACOT8, ETFA, ADHFE1, ACOX2, TXNRD2, BPNT1, ALDH1B1, AIFM2, CPT2, GPX2, NAT2, FAXDC2, COX5A, ALKBH6, GSTM1, ALDH9A1, ALDH5A1, COQ7, CYP20A1, DHRS3,
DNAJC10, DAO, CYP4B1, CYP39A1, AKT2, COX10, CYP4A22, CYP2B6, PRDX2, DUS3L, ACSM2A, DNAJB6, COX8A, ALDH3A1, DHCR7, EGLN2, CTBP1, MAT2A, COX4I2, AKR1C2, BCKDHA, CYP2A13, CHML, EGLN1, CYP7B1,
CYB5B, ACADVL, DUOX2, PRDX5, AKT1, CYB5R3, AOX1, CYGB, ABCD3, ADH1C, GSTA2, PRXL2A, ADH4, DHFR, KEAP1, DUS4L, BDH1, CYP2C19, CP, CYB5R4, ACOX1, CYP4A11, CPT1B, CALM2, AGPS,
ACSM2B, CYP11B1, CYP2U1, ECSIT, COX20, NCF1B, MTFR1L, GSS, ABCC4, ALKBH1, FMO3, COX4I1, GGT1, MTFR2, DLAT, CS, CYCS, NAT1, GPX3, CRYZ, COX5B, ENO3, DNAJB11, CYP4F22, COX7C,
CYB5A, ALOX15B
